Organism: Danio rerio
Source: Gene Ontology annotations
Aspect: molecular function
Evidence codes: IBA biological aspect of ancestor; IDA direct assay; IGI genetic interaction

Genes annotated directly (5):
- gje1a: enables, IDA PMID:18068130; IBA
- gja5a: enables, IDA PMID:14704230
- gja1b: enables, IDA PMID:17599838; IDA PMID:19808035; IBA
- gja1a: enables, IGI with gja1b PMID:19808035; IBA
- gja10b: enables, IDA PMID:14583621

Genes annotated directly: enables, IBA (13):
gjd4, gjd6, gjz1, gjd2b, gja12.2, gjb1b, gjd1b, gjc4b, gja8a, gja13.2, gjc4a.2, si:dkey-91f15.8, gjb9a

Further genes annotated to more specific terms (1):
gja3

GO term: gap junction channel activity
A wide pore channel activity that enables a direct cytoplasmic connection from one cell to an adjacent cell. The gap junction can pass large solutes as well as electrical signals between cells. Gap junctions consist of two gap junction hemi-channels, or connexons, one contributed by each membrane through which the gap junction passes.
Identifier: GO:0005243
Synonyms: innexin channel activity
Parent terms: is a wide pore channel activity
Child terms with annotated genes: gap junction hemi-channel activity (5); gap junction channel activity involved in cell communication by electrical coupling (1)
